Cell type: Beta cell(β cell), Pancreatic islet
Species: Homo sapiens
Database: CellMarker 2.0
Cell Ontology: CL:0000169
Papers: In vitro cultivation of human fetal pancreatic ductal stem cells and their differentiation into insulin-producing cells. World journal of gastroenterology 2004 (PMID 15133852) | Formation of a human beta-cell population within pancreatic islets is set early in life. The Journal of clinical endocrinology and metabolism 2012 (PMID 22745242) | Single-cell transcriptomes reveal characteristic features of human pancreatic islet cell types. EMBO reports 2015 (PMID 26691212) | Navigating the Depths and Avoiding the Shallows of Pancreatic Islet Cell Transcriptomes. Diabetes 2019 (PMID 31221802) | Identification of a LIF-Responsive, Replication-Competent Subpopulation of Human β Cells. Cell metabolism 2020 (PMID 31928884) | Persistent or Transient Human β Cell Dysfunction Induced by Metabolic Stress: Specific Signatures and Shared Gene Expression with Type 2 Diabetes. Cell reports 2020 (PMID 33264613) | Recent progress in pancreatic islet cell therapy. Inflammation and regeneration 2021 (PMID 33402224) | Quantifying the effect of experimental perturbations at single-cell resolution. Nature biotechnology 2021 (PMID 33558698)
Tissue: Pancreatic islet
Condition: normal

Marker genes (114):
- ABI2 (abl interactor 2): single-cell sequencing (PMID 26691212)
- AC009041.1: single-cell sequencing (PMID 26691212)
- ADCYAP1 (adenylate cyclase activating polypeptide 1): experiment (PMID 33558698); single-cell sequencing (PMID 26691212)
- AL117190.2: single-cell sequencing (PMID 26691212)
- ALCAM (activated leukocyte cell adhesion molecule): single-cell sequencing (PMID 26691212)
- ALOX5 (arachidonate 5-lipoxygenase): single-cell sequencing (PMID 26691212)
- AP3B1 (adaptor related protein complex 3 subunit beta 1): single-cell sequencing (PMID 26691212)
- APCDD1L (APC down-regulated 1 like): single-cell sequencing (PMID 26691212)
- APLP2 (amyloid beta precursor like protein 2): single-cell sequencing (PMID 26691212)
- ATP2A3 (ATPase sarcoplasmic/endoplasmic reticulum Ca2+ transporting 3): single-cell sequencing (PMID 26691212)
- BMP5 (bone morphogenetic protein 5): experiment (PMID 33558698); single-cell sequencing (PMID 26691212)
- CADM1 (cell adhesion molecule 1): single-cell sequencing (PMID 26691212)
- CAPN13 (calpain 13): single-cell sequencing (PMID 26691212)
- CASR (calcium sensing receptor): single-cell sequencing (PMID 26691212)
- CD72 (CD72 molecule): single-cell sequencing (PMID 26691212)
- CDH18 (cadherin 18): single-cell sequencing (PMID 26691212)
- CDK5R1 (cyclin dependent kinase 5 regulatory subunit 1): single-cell sequencing (PMID 26691212)
- CDKN1C (cyclin dependent kinase inhibitor 1C): experiment (PMID 33558698)
- CGRRF1 (cell growth regulator with ring finger domain 1): single-cell sequencing (PMID 26691212)
- CIROZ (ciliated left-right organizer protein containing ZP-N domains): single-cell sequencing (PMID 26691212)
- CNTN4 (contactin 4): single-cell sequencing (PMID 26691212)
- CSDE1 (cold shock domain containing E1): single-cell sequencing (PMID 26691212)
- CTSV (cathepsin V): single-cell sequencing (PMID 26691212)
- CYP2U1 (cytochrome P450 family 2 subfamily U member 1): single-cell sequencing (PMID 26691212)
- CYYR1 (cysteine and tyrosine rich 1): single-cell sequencing (PMID 26691212)
- DLK1 (delta like non-canonical Notch ligand 1): experiment (PMID 33558698); single-cell sequencing (PMID 26691212)
- EDARADD (EDAR associated via death domain): single-cell sequencing (PMID 26691212)
- EFCAB14 (EF-hand calcium binding domain 14): single-cell sequencing (PMID 26691212)
- ELMO1 (engulfment and cell motility 1): single-cell sequencing (PMID 26691212)
- ELOVL4 (ELOVL fatty acid elongase 4): single-cell sequencing (PMID 26691212)
- ENPP4 (ectonucleotide pyrophosphatase/phosphodiesterase 4): single-cell sequencing (PMID 26691212)
- ENTPD3 (ectonucleoside triphosphate diphosphohydrolase 3): single-cell sequencing (PMID 26691212)
- ERO1B (endoplasmic reticulum oxidoreductase 1 beta): reported as ERO1LB; single-cell sequencing (PMID 26691212)
- FAM222A (family with sequence similarity 222 member A): single-cell sequencing (PMID 26691212)
- FAM76A (family with sequence similarity 76 member A): single-cell sequencing (PMID 26691212)
- FFAR1 (free fatty acid receptor 1): single-cell sequencing (PMID 26691212)
- G6PC2 (glucose-6-phosphatase catalytic subunit 2): single-cell sequencing (PMID 26691212)
- GCC1 (GRIP and coiled-coil domain containing 1): single-cell sequencing (PMID 26691212)
- GNAS (GNAS complex locus): single-cell sequencing (PMID 26691212)
- GPM6A (glycoprotein M6A): single-cell sequencing (PMID 26691212)
- GPSM1 (G protein signaling modulator 1): single-cell sequencing (PMID 26691212)
- GREM1 (gremlin 1, DAN family BMP antagonist): single-cell sequencing (PMID 26691212)
- GUSB (glucuronidase beta): single-cell sequencing (PMID 26691212)
- GYG1 (glycogenin 1): single-cell sequencing (PMID 26691212)
- HSPD1 (heat shock protein family D (Hsp60) member 1): single-cell sequencing (PMID 26691212)
- IAPP (islet amyloid polypeptide): experiment (PMID 33558698); single-cell sequencing (PMID 26691212)
- IGF2 (insulin like growth factor 2): single-cell sequencing (PMID 26691212)
- INS (insulin): experiment (PMID 31928884, 33558698); review (PMID 33402224); single-cell sequencing (PMID 26691212)
- Insulin: experiment (PMID 15133852, 22745242)
- ITGA1 (integrin subunit alpha 1): reported as CD49a; review (PMID 33402224)
- KLHDC8A (kelch domain containing 8A): single-cell sequencing (PMID 26691212)
- LGMN (legumain): single-cell sequencing (PMID 26691212)
- LIFR (LIF receptor subunit alpha): experiment (PMID 31928884)
- LRRTM3 (leucine rich repeat transmembrane neuronal 3): single-cell sequencing (PMID 26691212)
- MAFA (MAF bZIP transcription factor A): experiment (PMID 33264613, 33558698); review (PMID 33402224); single-cell sequencing (PMID 26691212)
- MAFB (MAF bZIP transcription factor B): experiment (PMID 33264613)
- METTL25B (methyltransferase like 25B): reported as RRNAD1; single-cell sequencing (PMID 26691212)
- MNX1 (motor neuron and pancreas homeobox 1): experiment (PMID 33558698)
- MRAP2 (melanocortin 2 receptor accessory protein 2): single-cell sequencing (PMID 26691212)
- MTSS1 (MTSS I-BAR domain containing 1): single-cell sequencing (PMID 26691212)
- MXRA7 (matrix remodeling associated 7): single-cell sequencing (PMID 26691212)
- NECAB1 (N-terminal EF-hand calcium binding protein 1): single-cell sequencing (PMID 26691212)
- NKX6-1 (NK6 homeobox 1): reported as NKX6.1; review (PMID 33402224); single-cell sequencing (PMID 26691212)
- NMRK1 (nicotinamide riboside kinase 1): single-cell sequencing (PMID 26691212)
- NPTX2 (neuronal pentraxin 2): experiment (PMID 33558698); single-cell sequencing (PMID 26691212)
- NPY (neuropeptide Y): experiment (PMID 31221802)
- NTPCR (nucleoside-triphosphatase, cancer-related): single-cell sequencing (PMID 26691212)
- OXLD1 (oxidoreductase like domain containing 1): single-cell sequencing (PMID 26691212)
- PAX6 (paired box 6): experiment (PMID 33264613)
- PCSK1 (proprotein convertase subtilisin/kexin type 1): single-cell sequencing (PMID 26691212)
- PDX1 (pancreatic and duodenal homeobox 1): experiment (PMID 33558698)
- PFKFB2 (6-phosphofructo-2-kinase/fructose-2,6-biphosphatase 2): single-cell sequencing (PMID 26691212)
- PIGV (phosphatidylinositol glycan anchor biosynthesis class V): single-cell sequencing (PMID 26691212)
- PIK3IP1 (phosphoinositide-3-kinase interacting protein 1): single-cell sequencing (PMID 26691212)
- PIR (pirin): experiment (PMID 33558698)
- RAPH1 (Ras association (RalGDS/AF-6) and pleckstrin homology domains 1): single-cell sequencing (PMID 26691212)
- RASA4 (RAS p21 protein activator 4): single-cell sequencing (PMID 26691212)
- RASA4B (RAS p21 protein activator 4B): single-cell sequencing (PMID 26691212)
- RASGRF1 (Ras protein specific guanine nucleotide releasing factor 1): single-cell sequencing (PMID 26691212)
- RBP4 (retinol binding protein 4): single-cell sequencing (PMID 26691212)
- RGS16 (regulator of G protein signaling 16): single-cell sequencing (PMID 26691212)
- RNF130 (ring finger protein 130): single-cell sequencing (PMID 26691212)
- ROBO2 (roundabout guidance receptor 2): single-cell sequencing (PMID 26691212)
- RRAGB (Ras related GTP binding B): single-cell sequencing (PMID 26691212)
- SALL2 (spalt like transcription factor 2): single-cell sequencing (PMID 26691212)
- SCD5 (stearoyl-CoA desaturase 5): single-cell sequencing (PMID 26691212)
- SEMA5A (semaphorin 5A): single-cell sequencing (PMID 26691212)
- SFTPA1 (surfactant protein A1): single-cell sequencing (PMID 26691212)
- SGCB (sarcoglycan beta): single-cell sequencing (PMID 26691212)
- SGK3 (serum/glucocorticoid regulated kinase family member 3): single-cell sequencing (PMID 26691212)
- SIAH1 (siah E3 ubiquitin protein ligase 1): single-cell sequencing (PMID 26691212)
- SIX3 (SIX homeobox 3): experiment (PMID 33558698)
- SLC25A34 (solute carrier family 25 member 34): single-cell sequencing (PMID 26691212)
- SLC30A8 (solute carrier family 30 member 8): experiment (PMID 33264613); single-cell sequencing (PMID 26691212)
- SLC43A2 (solute carrier family 43 member 2): single-cell sequencing (PMID 26691212)
- SMAD9 (SMAD family member 9): experiment (PMID 33558698)
- SOCS2 (suppressor of cytokine signaling 2): single-cell sequencing (PMID 26691212)
- SORL1 (sortilin related receptor 1): single-cell sequencing (PMID 26691212)
- SRD5A1 (steroid 5 alpha-reductase 1): single-cell sequencing (PMID 26691212)
- SUSD4 (sushi domain containing 4): single-cell sequencing (PMID 26691212)
- SYT13 (synaptotagmin 13): experiment (PMID 33558698); single-cell sequencing (PMID 26691212)
- TBCC (tubulin folding cofactor C): single-cell sequencing (PMID 26691212)
- TDRP (testis development related protein): single-cell sequencing (PMID 26691212)
- TERF2IP (TERF2 interacting protein): single-cell sequencing (PMID 26691212)
- TFCP2L1 (transcription factor CP2 like 1): experiment (PMID 33558698)
- TGFBR3 (transforming growth factor beta receptor 3): experiment (PMID 33558698)
- TMEM37 (transmembrane protein 37): single-cell sequencing (PMID 26691212)
- TSPAN1 (tetraspanin 1): single-cell sequencing (PMID 26691212)
- URB1-DT (URB1 divergent transcript): reported as C21orf119; single-cell sequencing (PMID 26691212)
- VAT1L (vesicle amine transport 1 like): single-cell sequencing (PMID 26691212)
- WNT4 (Wnt family member 4): single-cell sequencing (PMID 26691212)
- WSCD2 (WSC domain sialate O sulfotransferase 2): single-cell sequencing (PMID 26691212)
- ZNF441 (zinc finger protein 441): single-cell sequencing (PMID 26691212)
- ZNF776 (zinc finger protein 776): single-cell sequencing (PMID 26691212)
